# mitochondria-associated endoplasmic reticulum membrane contact site

Organism: Rattus norvegicus
Source: Gene Ontology annotations
Aspect: cellular component
Evidence codes: IBA biological aspect of ancestor; IDA direct assay; IEA electronic annotation; ISO sequence orthology; ISS sequence or structural similarity

A zone of apposition between endoplasmic-reticulum and mitochondrial membranes, structured by bridging complexes. These contact sites are thought to facilitate inter-organelle calcium and phospholipid exchange.

Genes annotated directly (6):
- Itpr1 (inositol 1,4,5-trisphosphate receptor, type 1): located in, IDA PMID:17178908
- ENSRNOG00000066670: is active in, IBA
- Mboat7 (membrane bound acylglycerophosphatidylinositol O-acyltransferase MBOAT7): is active in, IBA | located in, IEA; ISO
- Pdzd8 (PDZ domain containing 8): is active in, IBA; ISO | located in, IEA; ISO
- Tmem41b (transmembrane protein 41B): located in, ISS; IEA; ISO
- Tmx2 (thioredoxin-related transmembrane protein 2): is active in, ISS; IBA; ISO | located in, IEA; ISO

Genes annotated directly: located in, ISO (7):
Serac1, Tomm40, Vps13a, Pkd1, Canx, Acsl4, Bcap31

Genes annotated directly: is active in, IEA; ISO (4):
Eif2ak3 Tmx1 Atad3a Selenon

Genes annotated directly: located in, IEA; ISO (7):
Atg14, Atg5, Psen1, Rab38, Stx17, Tomm20, Zfyve1

Genes annotated directly: located in, ISS; ISO (4):
Ahcyl1 Bcl2l10 Clcc1 Psen2

Identifier: GO:0044233
Synonyms: endoplasmic reticulum-mitochondrion membrane contact site; ER-mitochondrion membrane contact site; mitochondria-associated ER membrane; mitochondria-associated membrane; mitochondria-endoplasmic reticulum (ER) contact
Parent terms: is a organelle membrane contact site
